Compound: DLCI-1
Species: Homo sapiens
Database: Probes & Drugs

Targets (9):
- CYP2C19 (cytochrome P450 family 2 subfamily C member 19): biochemical pActivity 6.08
- CYP2C8 (cytochrome P450 family 2 subfamily C member 8): biochemical pActivity 5.82
- CYP2C9 (cytochrome P450 family 2 subfamily C member 9): biochemical pActivity 4.8
- CYP3A4 (cytochrome P450 family 3 subfamily A member 4): biochemical pActivity 4.89
- CYP1A2 (cytochrome P450 family 1 subfamily A member 2): biochemical pActivity 5.4
- CYP2A6 (cytochrome P450 family 2 subfamily A member 6): biochemical pActivity 7.77
- CYP2E1 (cytochrome P450 family 2 subfamily E member 1): biochemical pActivity 6.64
- CYP2D6 (cytochrome P450 family 2 subfamily D member 6 (gene/pseudogene)): biochemical pActivity 5.35
- CYP2B6 (cytochrome P450 family 2 subfamily B member 6): biochemical pActivity 7.03
